Sodium-dependent multivitamin transporter (SLC5A6)
Therapeutic Target Database, successful target

Gene: SLC5A6
Synonyms: Solute carrier family 5 member 6; SMVT; Na(+)-dependent multivitamin transporter
Function: Transports pantothenate, biotin and lipoate in the presence of sodium.

Drugs by highest clinical status
Phase 2: Gabapentin enacarbil (modulator)
